autosomal dominant nonsyndromic hearing loss 22
Homo sapiens, GenCC gene-disease validity submissions

Identifier: MONDO:0011660

Genes (1):
- MYO6 (myosin VI): definitive (autosomal dominant, Ambry Genetics); strong (autosomal dominant, Labcorp Genetics (formerly Invitae)) PMID:251338 PMID:281736
